Organism: Pristionchus pacificus
Source: WormBase anatomy annotations

Genes expressed here: enriched, WBPaper00049334 (77):
Ppa-bus-12, Ppa-crml-1, Ppa-ctbp-1, Ppa-dhs-19.2, Ppa-enol-1, Ppa-hum-7, Ppa-mel-26, Ppa-mmab-1, Ppa-nphp-2, Ppa-ntl-4, Ppa-odr-2, Ppa-rig-5, Ppa-rpl-14, Ppa-rpl-20, Ppa-seb-3, Ppa-snu-66.2, Ppa-syd-2, Ppa-tep-1, Ppa-ubxn-1.2, PPA01178, PPA02192, PPA04189, PPA05398, PPA06462, PPA06709,
PPA07295, PPA07321, PPA08589, PPA08914, PPA09009, PPA09921, PPA10158, PPA11619, PPA13858, PPA14345, PPA14688, PPA16059, PPA17514, PPA20348, PPA23071, PPA23595, PPA23671, PPA25798, PPA27270, PPA30254, PPA30986, PPA31258, PPA32427, PPA32931, PPA33002,
PPA33009, PPA33066, PPA33206, PPA33222, PPA33278, PPA33279, PPA33287, PPA33290, PPA33317, PPA33349, PPA33370, PPA33377, PPA33380, PPA33383, PPA33386, PPA33400, PPA33415, PPA33435, PPA33453, PPA33455, PPA33463, PPA33474, PPA33481, PPA33485, PPA33486,
PPA33489, PPA33491

Further genes annotated to more specific terms (1):
Ppa-hsd-2

Structure: intestine
A chain of very large cuboidal cells forming a wide central lumen in which food arrives from the posterior pharynx, is digested, and from which waste products proceed to the rectum.  Intestinal rings form in groups of two and four cells surrounding the common lumen; thus the epithelium is only one cell deep at any point, with neighboring cells firmly secured to their neighbors by apical adherens junctions.  These cells have very large nuclei and many large vacuoles, yolk granules, and other inclusions; the latter increase in number and electron density as the animal ages.
Identifier: WBbt:0005772
Parent terms: is a organ; part of digestive tract; part of alimentary system
Child terms with annotated genes: intestinal cell (1)
